chronic atrial and intestinal dysrhythmia
Xenopus tropicalis, Alliance of Genome Resources disease annotations

A syndrome characterized by a unique combination of cardiac arrhythmias and intestinal pseudo-obstruction. It has material basis in the mutated SGOL1 protein. Distinctive clinical features include atrial dysrhythmias, sick sinus syndrome (SSS) and valve anomalies and chronic intestinal pseudo-obstruction (CIPO).

Identifier: DOID:0060339
Synonyms: CAID; CAID syndrome
Parent terms: is a intestinal pseudo-obstruction; is a heart disease; is a syndrome; is a Cardiac Arrhythmias
Evidence codes: IEA electronic annotation

Associated genes (1):
- sgo1 (shugoshin 1): implicated via orthology, IEA based on SGO1 (Hsa)
